Organism: Rattus norvegicus
Source: Gene Ontology annotations
Aspect: molecular function
Evidence codes: IBA biological aspect of ancestor; IEA electronic annotation; ISO sequence orthology; ISS sequence or structural similarity

Genes annotated directly (3):
- Nmrk1: enables, IEA; ISS; IBA; ISO
- Nmrk2: enables, IEA; ISO
- Uprt (uracil phosphoribosyltransferase homolog): enables, IBA

GO term: nicotinate riboside kinase activity
Catalysis of the reaction: N-ribosylnicotinate + ATP = ADP + 2 H+ + nicotinate mononucleotide.
Identifier: GO:0061769
Synonyms: nicotinic acid riboside kinase activity; ribosylnicotinate kinase activity; ribosylnicotinic acid kinase activity
Parent terms: is a kinase activity; is a phosphotransferase activity, alcohol group as acceptor
